Gene list: TG(20:0/18:3(9Z,12Z,15Z)/20:4(8Z,11Z,14Z,17Z))
Species: Homo sapiens
Database: Harmonizome dataset HMDB Metabolites of Enzymes
Link: http://www.hmdb.ca/metabolites/HMDB46096
Set type: metabolite
Association: protein-metabolite associations by manual literature curation
Measurement: association by literature curation

Genes (34):
- LIPE (lipase E, hormone sensitive type)
- CES1 (carboxylesterase 1)
- MOGAT1 (monoacylglycerol O-acyltransferase 1)
- PNLIP (pancreatic lipase)
- CETP (cholesteryl ester transfer protein)
- LIPF (lipase F, gastric type)
- MOGAT2 (monoacylglycerol O-acyltransferase 2)
- APOC3 (apolipoprotein C3)
- APOE (apolipoprotein E)
- PNPLA4 (patatin like domain 4, phospholipase and triacylglycerol lipase)
- PLB1 (phospholipase B1)
- DGAT1 (diacylglycerol O-acyltransferase 1)
- APOA4 (apolipoprotein A4)
- LIPA (lipase A, lysosomal acid type)
- CD36 (CD36 molecule (CD36 blood group))
- CPT1A (carnitine palmitoyltransferase 1A)
- PNLIPRP1 (pancreatic lipase related protein 1)
- CPT1B (carnitine palmitoyltransferase 1B)
- PNLIPRP2 (pancreatic lipase related protein 2 (gene/pseudogene))
- CEL (carboxyl ester lipase)
- P4HB (prolyl 4-hydroxylase subunit beta)
- PNPLA3 (patatin like domain 3, 1-acylglycerol-3-phosphate O-acyltransferase)
- MGLL (monoglyceride lipase)
- APOA5 (apolipoprotein A5)
- DGAT2 (diacylglycerol O-acyltransferase 2)
- CPT2 (carnitine palmitoyltransferase 2)
- MOGAT3 (monoacylglycerol O-acyltransferase 3)
- MTTP (microsomal triglyceride transfer protein)
- LIPC (lipase C, hepatic type)
- LIPG (lipase G, endothelial type)
- APOB (apolipoprotein B)
- APOA1 (apolipoprotein A1)
- SLC27A1 (solute carrier family 27 member 1)
- LPL (lipoprotein lipase)
